Factor: SIRT6 (sirtuin 6) (part 7 of 7)
Species: Homo sapiens
Database: GTRD 20.06
Method: at least one ChIP-seq meta-cluster of the factor in the promoter, -1000 to +100 bp from the transcription start site

Bound genes, continued:
GLB1, CCNE2, AP001046.1, RNPC3, SEL1L, HAO2-IT1, PAQR9-AS1, RBMS1, RNF7, LOC124900275, SEMA4F, EIF1AX, GOLM2, TIE1, MRPL3, ZAR1, ETV2, IQCH-AS1, CENPS, AC022035.1, SENP2, CREBBP, PRKCB, RARG, TOMM20L,
ENSG00000257252, ENSG00000269139, CREB3, CHMP2A, TGFBR1, CDKN2A, GABRB1, AC090527.3, PITPNM1, CYYR1, GLUD1, ZFAND3-DT, CALCOCO2, ENSG00000214369, AC011511.3, BTNL12P, CSNK1G3, SACK1E, CMTR1, ENSG00000267598, ENSG00000272772, ENSG00000230212, ENSG00000271853, RBSN, FLNC-AS1,
ENSG00000225864, FYTTD1, AL121772.3, ISOC2, MIR193BHG, SNORD60, ACTR3B, SSNA1, SLITRK4, CDK6, CCL16, TMEM138, LINC01087, PPP2R3B, CTNNBL1, SYNGAP1, KHSRP, ENSG00000267597, LOC124900375, ATP5PD, CHRM3, ENSG00000256377, COPS4, SEC24C, ENSG00000197182,
FBXO38, UBB, PPP1R3B, GRIK4, COL7A1, KGD4, RNU6-1198P, RUVBL1, MT-TC, PPP1R7, SYT17, TPM1, ENSG00000261522, FAM168A, EIF2AK1, TIMM23B, TBC1D1, MTND2P15, RPL5, PSTPIP2, PIPOX, ISYNA1, ENSG00000276089, NFATC2IP-AS1, ENSG00000229140,
GPRC5C, KIRREL3, PTPRE, RBM6, AC008735.1, VTRNA1-2, BMP2K, B3GNT5, NECTIN2, DDX5, PPARGC1B, M6PR, TRANK1, LINC01954, RBPMS, RAB11A, FOCAD-AS1, MIR3143, SEMA3B, AGPAT1, LINC00466, TTYH2, SMIM12, MRGBP, HPS1,
FCRLB, MSL3, CDC42SE1, AL121820.2, ZNF791, SPACA3, ENSG00000204352, LRRC26, DYNC2I1, CCKAR, WBP1, COMMD9, AC103702.1, USO1, APAF1, HLTF-AS1, RASD1, SCARNA3, TBC1D15, GALNT11, RNU5B-1, EOLA1-DT, STX1A, ADAM19, ENSG00000211678,
DPPA3, NKAPL, ZSCAN5A-AS1, RN7SKP64, MFNG, MLEC, OR13C4, TXLNG, TUB, OLIG1, ENSG00000258402, ZZZ3, FKTN-AS1, AFF2, SNHG12, ENSG00000225969, ZKSCAN7, LRFN3, LPAR3, HACD4, AC137630.3, MAP3K15, TMEM237, SMG1P1, AF213884.3,
CGRRF1, ARVCF, TMEM135, LINC01148, ZBTB43, TIGD3, TXLNA, ENSG00000231395, SNTB2, TRHDE, LCN12, RPL26L1, NKPD1, ENSG00000234136, DLGAP1, SOBP, ENSG00000234922, ENSG00000253852, SENP1, ENSG00000271855, GMNC, THAP11, TMEM63A, ENSG00000281741, ENSG00000261575,
BRIX1, DBN1, RNU4-69P, AD001527.1, RNU6-492P, ENSG00000281010, FUT4, FN1, APOL3, RNH1, ENSG00000256966, DNASE2, PLEKHH3, AC011455.1, MREG, FOXP4-AS1, RBFOX3, RGMB, ENSG00000270218, UBQLN4, CIB2, GABRG3-AS1, DENND6A-DT, BST2, DAP-DT,
ENSG00000228485, TRPM7, SLC2A6, CISTR, LINC01623, TUFT1, UQCC1, SHROOM3, AC012676.3, RASGRP1, CP, LTC4S, ADNP, ENSG00000261459, UNC13D, CADM4, CHRNE, LINC00664, SNORD38A, ENSG00000233529, ZNF497, UBE2N, AP1G1, PKP4, KMT5C,
MIR6165, ACVR1C, ENSG00000213328, CDC42BPG, CDC25B, ZNF503-AS2, RPH3A, ENSG00000234789, UBL5, AC010624.2, IGFBPL1, OBSCN-AS1, ZDHHC8, ZSCAN22, RAB18, ENSG00000269646, MICA, AC087289.2, LAMTOR5, ENSG00000171714, KIF23, ATP8B2, KCTD17, AC015909.4, ALKAL1,
CCDC18, CBX5, FRAS1, GUCA2B, MARK1, PALM, ZNF768, LINC00661, GPR62, JMJD4, AGBL4, PIK3C2A, S100A1, CMPK2, KCNH1, XIRP2, PLD2, HMGN4, PRRT4, CRAT, FAM168B, CHMP7, PI16, LEMD1-DT, ENSG00000260889,
ENSG00000280163, CEP44, DIP2A, NDE1, ENSG00000231697, MLLT6, EHBP1, AC015849.2, LTN1, LINC02953, PSMD13, TBC1D12, HSPH1, TBC1D3JP, PIWIL1, IMPA1, CA11, ZNF780A, INSM2, ATF6B, XPO6, ADAMTS2, PCOLCE, MSRA, BLM,
ENSG00000248491, RNF24, ALDH1L1, LNX2, ENSG00000279775, KY, NCOA2, AC026471.1, INTS1, CAP1, ENSG00000237451, SESTD1, ENSG00000261067, TRIM58, DGAT1, WBP2NL, YTHDF3, HTR5BP, PES1, CIAO2B, ASCC3, SDF2, IL15, RCC1L, MROH7,
KCNH3, NAT9, RHBG, MANEA-DT, AL592494.2, AL078581.4, PHGDH, JAK3, NFIC, PAK4, PTPRK, KNTC1, UBE2J2, ATF5, ENSG00000272297, ENSG00000234233, Z85994.1, ENSG00000269307, LINC03011, DLL1, G3BP1, WWOX, ENSG00000280347, AC092953.2, SELENOW,
PKD2, CCDC28B, PIGX, ADAM33, ME3, IQGAP2, EMC6, GNA15, RPL37P20, TRCR1, AC092803.1, AC073263.2, SELENOO, ADCY7, ADAMTS7P3, ENSG00000223984, AC005224.1, HHAT, FUS, MORN1, TSLIG3B, AL596087.3, ENSG00000273129, USP47, SEPTIN2,
ENSG00000215447, AP3D1, RSRC1, TTLL4, ROPN1L, STX2, SEPTIN7P11, PAPOLA, PODXL2, AL121906.1, ENSG00000230337, B9D1, KCNK16, TRMT1L, MICAL3, VPS37D, ENSG00000276609, ABCC4, AP003900.1, SEC61B, DIMT1, ENSG00000250519, OSBPL6, ST3GAL1, ENSG00000279781,
ANAPC4, LOC100420347, ENSG00000277602, VSIG10, ATXN2L, NIPA1, METTL4, CDO1, SLC17A8, LGR5, OIP5-AS1, NUP98, AC005920.4, OLA1, ENSG00000259363, ENSG00000276298, STX16, ABCF1, SNHG18, LINC02870, LOC105373974, CDC7, SPIN4, ANKRD62, PSMC6,
ENSG00000249572, DHPS, ANXA2, ATP6V0D1, TRBV13, KIT, NCOA7, ABI3, YWHAE, DNM2, DCLRE1C, CNMD, NRL, WWC3, CDH2, ABCA7, PRKDC, LHX3, ENSG00000260537, PPP5D1P, FAM234B, DAB1, TAF11, APOL2, NAXEP1,
TEFM, DDX55, ZNF778-DT, AC019257.2, METTL14, CLXN, PHF3, CATSPERG, SLC8A2, ZNF529-AS1, SGMS2, EMBP1, NKAIN4, CAMKMT, COPS2, ENSG00000230385, LOC100287290, GJD4-AS1, GAPDH, AQP8, NPB, FUT8, ID2-AS1, EFNB2, ANGPTL4,
HNRNPA1, PDCD6, LOC124906712, ENSG00000166104, PYCARD-AS1, ENSG00000215477, NKIRAS1, RBFOX2, AC023509.3, XYLT2, PIP5K1A, MED24, ENSG00000227946, SYCE1L, FRMD8, LINC01783, ZNF692, SUPT5H, ENSG00000225975, ZNF45, RN7SL541P, HS3ST3B1, NEU1, LIME1, LARGE2,
MIR7845, ZNF417, LCLAT1, CGN, ENSG00000271918, AC022146.2, GSX1, TMEM98, GCDH, IMMP2L, IGLV7-46, DDX46, CD320, MIR3660, BCAS1, ENSG00000256248, AKT3, MMP25, PRSS22, BSN, VAV1, C19orf53, BLOC1S2, MBLAC2, LPXN,
AC040963.1, GFM1, CMTM4, CACYBP, EXOSC6, PFKL, KDELR1, LOC124905258, RNF39, EZH1, LCA5L, HSCB, LSAMP, ENSG00000272273, PSMG2, RANBP17, CRMP1, USP9X, DERL3, ENSG00000260031, LINC01572, LOC105376805, ARL1, TTC8, GDF7,
HNRNPM, ENSG00000230415, LINC02074, ATG3, TOE1, RAB22A, SOAT1, PEDS1-UBE2V1, GOSR1, MRPL42P3, AKIP1, PSMD6, HS3ST2, INHBB, ENSG00000253919, EXO1, GPR107, P4HA3-AS1, LINC02614, DNAJC10, RABL2B, KLHL32, ADAM23, RNU1-38P, SPIN1,
NPM1P39, ENSG00000232065, SLC2A1-DT, ISCU, PDE4DIP, SLC22A13, IVD, COL4A3, RNASE13, PRAF2, AC112220.2, PLEK2, ZNF622, UBC, LINC02955, TPO, SLC6A9, FIGNL1, OPHN1, WAC, ZNFX1, CACNA2D2, KCNAB1-AS1, ENSG00000273047, COPZ2,
CDKN2B, NOVA2, AC015726.2, CYGB, SDR39U1, SPIN3, ENSG00000232757, ENSG00000273812, MIRLET7I, SLC25A23, IRF1, PRCD, OGDHL, ANKUB1, ENSG00000219298, FOLH1, MIR5093, RAPGEF4-AS1, LOC100418965, NOL4L, AP000894.3, COSMOC, KLHDC4, IGF2BP3, ENSG00000237938,
SLC12A6, AKR1C7P, IL5, LGI2, VARS2, AC004908.2, HADHB, KLF7, F2RL1, LOC101929536, RN7SL832P, NACA, ENSG00000283635, FHOD3, HS3ST3A1, LRRC25, VPS35L, MTND1P15, ENSG00000272853, PCDHGA8, ENSG00000243974, STX1B, AC233280.1, CLCC1, CDK5RAP2,
GPIHBP1, PLXDC2, RAB4A, TXNDC5, PIGO, ENSG00000275613, IGF2BP1, COA7, ENSG00000250971, MIR4648, BBOX1-AS1, ENSG00000226595, CDC25C, TCTN1, BMX, IFT22, GPR176, BLTP3B-DT, AP001062.3, BLOC1S1, STAT4-AS1, CTPS1, DTHD1, ST6GALNAC5, TCAP,
ENSG00000228782, PPM1N, TMTC1, WDFY3-AS2, PRICKLE2, ENSG00000169084, CRLF1, PARP9, ENSG00000281311, LMNTD2, KIF20A, LINC03016, RNA5SP432, FAM86DP, ANAPC16, MIR4794, YPEL2, EIF3K, CTSA, BCAN, ENSG00000214330, DISP2, ENSG00000244573, SIMC1, SETD1B,
RPS26, RARA-AS1, ENSG00000250039, RASSF10, TSSK6, LRAT, WDR54, AP3M1, C6orf141, RBP1, NRAV, ACTR8, ENSG00000267185, AC005786.2, CCDC169-SOHLH2, EIPR1, ST7-AS1, SPOP, ZFHX3, MAK, CIMAP2, GTF2E1, RPS2P32, SEMA3D, ANKRD40,
CBLL1-AS1, SEC14L5, SEPTIN3, TARBP2, ZNF543, P3H1, ZNF649, SECISBP2, GALNTL6, ZNF12, ENSG00000269921, PLPP7, CNTROB, NOSTRIN, METTL8, POLE4P1, LSM3, CYBRD1, EXTL3-AS1, ENSG00000237194, HNRNPDL, ZNF589, HGFAC, LINC00028, CHKB,
SLC9A7P1, PDXDC2P-NPIPB14P, AC108721.1, MATR3, HEATR5A, AC010336.1, AKIRIN2, UBTF, MIR34B, GNAI2, ASPSCR1, AURKAIP1, ZNF407-AS1, PDXDC2P, TTYH3, FAM120AOS, MNX1, SMAGP, PC, POLR3G, BORCS6, KIF23-AS1, MORC4, SNORD110, ULBP1,
MAGI1, TBL1XR1, AC027243.1, PDIK1L, SYN2, ENSG00000264431, MBTPS2, ENSG00000230091, CARMIL1, AC025165.5, LINC01586, MIR3124, SPTY2D1, AC145207.6, CPNE7, RTKN, ENSG00000273784, ATG16L1, ENSG00000236822, ENSG00000259115, DENND3, ITM2C, GREM2, PPP1R14C, HBP1,
ENSG00000240359, MTCH2, ZNF566-AS1, ENSG00000259996, SAMD11, ENSG00000229703, SLC24A1, KIAA0319, CYCS, ENSG00000281880, AP000894.4, PCSK4, ENSG00000264970, TSPAN11, RPL6P27, RNU1-5P, DNAJC9-AS1, LOC105375610, ENSG00000224751, CCN5, KIF26A, ARL10, PAXIP1-DT, ESRRA, GRB7,
ENSG00000271040, PLCXD1, AL049780.2, AC108673.2, ENSG00000225169, GCNT2, ENSG00000228323, ZFP62, OXA1L-DT, LINC00868, FBN1-DT, ENSG00000169093, HECTD3, GLMN, POMP, EML5, MIR3912, CRY1, PLEKHA5, ABCA8, AL590822.1, AC080038.2, HOXA5, SNRNP40, RNF168,
RN7SKP114, FUBP3, MIR7974, TBC1D23, ZNF836, VIPR1, PTPRT-AS1, ENSG00000243193, SH3BP1, DANCR, ENSG00000263366, ENSG00000253823, SSX2IP, LINC01144, C2CD3, USP28, PLCD1, LAPTM4B, AC026471.4, ZSCAN29, CPNE5, ENSG00000280288, FGF8, XPOTP1, COPB2-DT,
LTBP4, GALE, LOC124904048, TMPRSS13, SNAP25-AS1, LINC01778, FZD1, GTF2IRD1, ENSG00000260657, ENSG00000254607, MIR6860, ZNF789, PDE7B-AS1, FHIP1A, ARGLU1, TMEM182, PGAP2, DNPEP-AS1, ZNF385D, NRXN2, ICE2, ADAM32, RPP30, FAM171B, ENSG00000254692,
LGALS1, SPATS1, TEDC2-AS1, ENSG00000234685, AC022188.1, BBS4, ENSG00000259003, ENSG00000273618, BUB1, NTRK1, LAMTOR1, CASR, RARS2, GOLGA2P10, MTHFD1L, KLHDC7B, ISG20, METTL23, ENSG00000227803, AC104472.1, UBALD2, AC079949.1, AC078802.1, B3GALT5-AS1, SMTN,
UBIAD1, AC092143.2, PAIP1, AKAP13, EIF2A, AC009126.1, FBXO31, B4GAT1-DT, SHISA7, SNRPG, PDK1, MIR1289-1, FAM187A, AC096920.1, ENSG00000233951, ZNF101, GGCT, CNKSR1, ENSG00000214145, VN1R104P, CTRB2, ATP6V0D1-DT, LY6G6F, GRM4, LINC01266,
RPS4X, POU3F2, FASTKD1, LOC339966, ENSG00000276189, WIF1, INTS13, PMEPA1, MIR6814, SAMD12, MAP3K1, GLIS2, AC018558.2, TMEM229A, MSC-AS1, GBP5, TRAPPC4, ANO8, ENSG00000224079, RNU5F-1, CTNNA1-AS1, WDR41, SNX25, MTHFD1, SLC2A13,
ENSG00000283403, MSH5, RNU6-1222P, DNAJC5G, ANTXR2, ZNF585A, CIPC, ARHGAP22, KCNJ4, USF3, ICAM4, MIR3678, PCGF6, BCKDHA, TPPP, MSH4, ENSG00000280240, AL360012.1, MIR7973-1, ZFAT, ATP5MC2, RPLP2, SRSF11, CNNM2, TSGA10IP,
NUBP1, CDK11B, RHOG, ZBTB7B, RORA-AS1, PDLIM4, F11R, AC103808.6, AC018761.3, TTC28, SUMO2, LINC02057, LINC00339, PHYH, YES1, CLEC11A, RPS15AP14, MIR181C, S1PR1, ZNF780B, SNX1, LNPEP, FAM9C, ENSG00000154874, VPS8,
LINC02863, PCDHB1-AS1, TELO2, ENSG00000279255, ENSG00000212978, RAD51D, ENSG00000240875, ENSG00000268957, FLNC, STXBP4, CYP51A1-AS1, PNOC, MYO18B, NAV1, ACOT12, ENSG00000215237, MCAM, ENSG00000267048, RNPEP, RHOBTB1, AC009961.1, MTND6P4, BCR, DUX4L17, ENSG00000226435,
PLAUR, MAPK11, DCAF8, WFDC3, FOXN3-AS1, GNL2, DUSP14, TSSC4, MLLT10, TYW1, TRABD, ENSG00000255145, CIROP, AGTRAP, ENSG00000232050, ATP6V0C, ENSG00000218996, TRAPPC13, PCDH9, EGR2, SLC43A3, EFCAB11, RNF139-DT, TMCC1-DT, LINC01115,
AKAP1-DT, SEPTIN9, COA3, MTFR1L, COG8, ACVR1B, CHRM1, C1orf159, KCNQ2, CEP70, PACSIN1, CMTM7, ENSG00000224806, LINC02688, AL449266.1, RFX3, FHL3, ENSG00000259164, DXO, HMGCLL1, ITGA5, LOC124900383, ENSG00000220347, LIG1, RAG1,
RPUSD4, TNPO2, LTAP1, RPL35P10, ATE1, ARHGEF2-AS2, ZNF66, ENSG00000256100, INSIG2, GMFG, NSL1, AP003467.1, ENSG00000244381, RPL13, CARF, PIK3CDP1, POU4F1, DMRT2, IL4I1, MFSD6L, AC145207.1, ENSG00000283010, PTPRN, AC092119.3, SAMD4B,
AC002368.1, CARNS1, GNG4, HECW1, UBE3B, DNTTIP1, LRRC36, CTBP1-DT, NPNT, SNX25P1, OCA2, PDS5B, TEKT2, SLC31A2, NREPP2, ERCC3, GLI4, LINC01686, SOWAHA, CD47, RAD9A, PUM2, VPS13C, LINC02731, CIC,
CFAP69, CLMB, EIF4E1B, KLRC1, CIRBP, NUF2, ZNF84, ENSG00000270316, ENSG00000228305, GMPPB, PLK5, MAP3K6, MAPKAPK5, HHIP-AS1, CNN3, AC012150.1, LONP2, CTSB, COL18A1-AS2, RAPH1, NCALD, THBD, CACNG1, ENSG00000267416, MEX3A,
ENSG00000232104, ENSG00000246263, AL662797.1, TFDP1, ENSG00000229749, ABL2, LOC124904039, Z95114.4, RN7SL521P, KATNA1, ENSG00000273106, ERC1, AC055822.1, AC040174.1, SLC30A3, SNORA71D, OR5M7P, CPEB1-AS1, CILP2, NXPE3, DNAJB4, SAMSN1, DOLK, ENSG00000234688, TSPAN1,
ST3GAL6, MRPL57, ENSG00000282199, H2BC12, MSL2, AC024267.6, ZBTB24, ZMYND11, GBX2, AKAP17A, AC010536.3, CYTH1, RN7SL239P, ENSG00000224063, KLF2P4, CA5B, TREML2, RASSF2, TOMM22, CDH15, RPL27A, ENSG00000221514, PMF1, ENSG00000256943, AUP1,
SIK2, CCDC162P, PAX3, SPIRE1, GALK2, RGS7BP, RFX2, ENSG00000276620, ENSG00000269243, MLLT3, NKX6-2, NAA35, POLK, ABHD16B, LINC02658, ENSG00000274934, LOC105377155, RASA2-IT1, MUC4, CEP41, ENSG00000231808, AATBC, ZNF395, SFMBT1, FZR1,
KPNB1-DT, ENSG00000254308, DPP7, SEC22B, MND1, LINC01639, LINC00578, AC010333.3, HIPK2, VDAC2, CATSPER2, PGGT1B, ENSG00000231916, NTN4, ENSG00000260774, ENSG00000267827, PCSK7, USP2, AHI1, ENSG00000236333, ENSG00000258568, BAIAP2-DT, LINC00943, ENSG00000269303, DNAJC16,
XIAP, OTULINL, PDHB, CBARP, ENSG00000262633, PLEKHA4, RNF208, FBXO41, AC092944.1, AC021192.1, AC092120.1, LOC101929566, CDKN2AIP, MAGI3, METTL26, ANKRD42-DT, ZDHHC8BP, UPF1, POLR1A, SNHG33, EFHC2, NPY1R, PEX10, LHFPL3, CAPN1,
SESN3, RILPL2, OAT, KCTD10, CEP57, B4GAT1, PKHD1L1, METRNL, SLC6A12, ASAP2, PKIA, LAMP1, NBEA, SNORD55, CFLAR, APH1B, MAP4K5, NME3, RGS19, KCNQ3, FAM47E, ALG6, ABCD3, PRCP, ENSG00000256379,
TMEM242, SACK1C, WDR70P1, SLC16A8, LINC01275, WDR86-AS1, COL13A1, FYRD1, ATP6V0CP3, TAC3, MAP3K7CL, LINC01134, NOS3, ENSG00000272086, AC011468.5, ENSG00000241478, FGF13, CPNE3, AP000146.1, BTBD1, TSKU-AS1, PPP2R5E, ENSG00000271727, CCT6B, NME1,
FKTN, ENSG00000178636, COQ8A, ORAI3, ENSG00000277867, CACNA1G-AS1, RMP64, LINC01902, BNIP3L, UBA7, FFAR4, PCBD1, SLC44A3-AS1, AC108102.1, RIMKLB, ZNF512B, HSPA9, LINC02418, ERH, HMG20B, TBCD, ENSG00000268133, C16orf95, MADD, NME7,
TXNDC8, OXCT2P1, LOC105372480, ACP1, RNF167, CDH22, VPS29, MRPL54, HKDC1, ATG4C, UQCRFS1-DT, CENPA, ENSG00000250049, PAQR4, GUSBP5, PCID2, CDV3, ZNF587, ARHGAP5, LPL, RTN4R, ZBED8L, DHRS11, RBM27-POU4F3, ENSG00000229947,
DBI, ENSG00000270332, VMP1, LYST, CAPN7, RASA4B, AL360270.3, AMPD3, FAM114A1, ENSG00000283430, ENSG00000254779, RNASEK-C17orf49, EPN1, OTULIN-DT, SERPINB2, SNRPB, EYA3, ENSG00000259700, ABHD17A, UFSP1, ISM2, ENSG00000254331, NPRL3, C1orf35, PPIL3,
ENSG00000267282, ENSG00000271857, GAL3ST1, DNAJB8, VEPH1, REXO5, WAPL-DT, PTGES2, MIR548AW, SLITRK5, AC012313.7, ADH6, NUP37, GGT1, KBTBD12, CBR3-AS1, RBM8A, HARBI1, HACD1, ABHD16A, YIPF3, DYNLL1P6, MIR34C, SRSF4, RNU6-883P,
MFSD1, CHAF1A, LINC01191, PELATON, SCAMP4, MIR4669, ZC3H18, AC008738.1, ELOVL2-AS1, CD37, AL589739.1, SPICE1, CEP152, FGF3, ENSG00000233672, CDKL4, SLC39A6, ZNF407, ENSG00000182621, SH3GLB2, IFT57, ENSG00000255966, UBE4A, BRD7P2, TUBG1,
CEP78, SENP3, BIK, COL27A1, KDELR2, RECK, LINC01738, SLC25A27, AC087276.2, PRDX3, KIAA1143, SFXN1, UICLM, TMEM150A, KRT73-AS1, RASIP1, VTN, FOXI2, ETV1, HMGCL, MEAF6, LEMD2, RPL23AP5, LIX1, IDO1,
SNX3, HVCN1, SNORA63, PGF, CCT7, AC116036.2, DENND5A, RPS19, DNAJC27, CORO2B, SQLE-DT, ARHGEF16, DCTN6-DT, EVA1A, TMEM18, CLCN7, E2F6, RPP38, SLIRP-OT1, AL359237.1, SLC35E4, GALNT6, ULBP2, RN7SKP276, GTF2H2C,
TPD52L2, SLC6A3, ENSG00000280122, AL390294.1, CEP57L1, CFAP54, ZNF703, UBE2E3, AC005789.1, RPS6KA2, AL109811.4, ACP6, AC025871.2, AL020996.1, SLC14A1, PARD6G, LINC02280, ENSG00000271711, CHTF18, CPLANE1, HSP90B1, KIF21B, APMAP, AC091493.1, ZNF7,
AP3B2, TCAIM, BDNF, NPHS1, KCNIP3, PLPPR1, AC073283.1, H3-3A, DCHS2, ENSG00000228393, ENSG00000248587, PPP5C, GPR173, DNAH17, WASL-DT, MCRIP1, S100A10, AC074212.1, ANTXR1, ENSG00000271335, SLC68A1, ENSG00000233304, GLB1L, MMP17, TMC7,
NR2F1-AS1, ENSG00000279672, AC137590.2, PTAFR, BOP1, RBPMS2, ENSG00000233871, IGSF9B, CTSL, PSMG4, STK17A, SLC7A5P1, OARD1, ADNP2, ARID5A, H4C16, AC027451.1, RPL21P29, ENSG00000277444, ERG, RBM25, CAPG, KRT18P14, PNPLA6, MGMT,
UBFD1, TRIP11, PMPCA, RNU7-73P, HPN-AS1, ENPP6, INKA1, GPBP1, LOC124900339, LDAF1, MPPED1, TTK, ENSG00000228293, ENSG00000224195, ENSG00000277542, CASTOR2, ENSG00000237879, PHAX, C8orf17, NR2E3, INTU, ENSG00000254518, MGAT1, MUTYH, MROH1,
ENSG00000225506, PTPDC1, ZCCHC24, ENSG00000280193, APBA2, PRPS1, FOXA1, SPTBN4, SLC39A3, CUEDC1, SORD, SLC5A3, CMTM8, PANK1-AS1, ENSG00000259341, ENSG00000226747, NEDD1, SUGT1P3, ST6GALNAC3, RWDD2A, ZNF140, DOT1L, PPIAP75, AP2A1, HIBADH,
CNGA4, LEPROTL1, SHANK2-AS1, AC058791.1, GJB3, ERO1A, RNA5SP72, CECR2, SPIN2A, TSPAN4, PSMC4, MAVS, BTG4, AC113386.1, ACOT7, AC108134.2, MT-TV, ENSG00000242242, LONRF1, CALHM2, AC127496.6, SON, FNDC1-AS1, ENSG00000255236, ENSG00000257878,
ENSG00000225039, SCN4A, GUSBP1, ENY2, SMARCC2, HAUS1, ENSG00000239912, WWP2, EAPP, LOC112268270, ZBTB20, MIR3925, POLR1B, SLC25A11, TAF1, ZBTB7C, EIF3L, RNF187, MIR603, ZNF92, TMEM87B, TEX14, CRCP, LILRB1, RMND5B,
LMNA, SELL, HYI, KDM6B, ARFGAP1, RO60, SRSF10, SRI, SCX, ABCG4, NFIB, BX323046.1, ENSG00000279708, ENSG00000235237, RPS26P45, ENSG00000234629, H1-9P, ENSG00000244560, ZNF365, RECQL4, PMS2P4, RNF145, ENSG00000235214, AL035701.1, LINC02268,
SNCA, RAB32, ENSG00000258881, ENSG00000260093, CAMKV, PALM3, MCCC2, ENSG00000245750, AC074135.1, DNASE1, MAGOH-DT, PRDM2, ENSG00000225173, TSC22D4, ENSG00000252211, ENSG00000247324, H2BC5, DDHD2, MEGF9, SNORA48, AQP5, LMNB2, LPIN2, GTF2IRD2B, MED14,
ZNF580, MIR6799, ENSG00000279602, ENSG00000255085, ZFP57, SNORA59A, MIR3197, NCAPD3, MTCO2P25, ZNF337-AS1, HAO2, RAB6A, NQO2-AS1, SERTAD3-AS1, ENSG00000238021, COQ7, SREBF2, MTND5P3, PPP1R2, ENSG00000233038, SERHL2, ENSG00000159239, DICER1, AFG1L, ZNF454,
ENSG00000265907, ENSG00000259322, PRUNE2, INKA2, RND2, SCNN1D, CRYGN, AC108025.1, TOMM6, PUSL1, ZNF148, FHIT, TMEM59, MPDU1-AS1, NAA60, MARK3, ATP6V1B2, MAP1LC3A, GNG7, AF129075.2, NXN, NFATC3, BKGD, ENSG00000204791, EMC4,
PRPF4, MED15, ZYG11B, ELMOD2, LOC117779438, ERI1, AL353801.3, AC018730.1, TUBA3FP, LEO1, TXNL4A, WDR86, RSBN1, DEK, AC106886.3, KIDINS220, DNAJC28, ENSG00000277502, PTPRD-DT, PPP2R2C, EPHB2, PNPLA1, GALNT17, KDSR, TSPO,
AZIN1, EMX2, ST8SIA1, RBM22, ENSG00000213697, AP001029.1, CCDC170, OSBPL5, HDAC7, TCL1A, TFDP2, MCC, PXMP2, MYO15B, GHRHR, ANAPC15P2, CCDC183, CUL1, ZNF420, TBC1D17, ENSG00000223843, OSBPL8, ORMDL2, SUCLG2-DT, OAZ1,
ODAD4, PRKCQ, MED30, AC024361.3, AC091133.1, MTRF1, ACAD8, LSM1P2, SLC7A6OS, H4C1, PNPLA7, RNF150, PDE6G, NHSL1, RMP24, COX7C, RNU6-910P, ENSG00000259374, ENSG00000228350, LOC124900916, TMEM127, SERTAD2, SLC30A8, GATD1-DT, TDP1,
ZBTB5, SLC52A2, EXD1, PLIN5, RPF1, AL353622.2, POLR3B, AC005070.3, CFAP99, ATRN, WDR90, LINC01531, HSPE1-MOB4, MIX23, SEH1L, PRKCI, HARS2, TDRD6-AS1, ENSG00000232882, ENSG00000239941, CPNE1, PATL2, P2RX2, CA12, LINC02139,
GZF1, CCDC144A, C4orf46, SAT1-DT, LOC101929270, SLC25A46, FZD10, KCTD20, ENSG00000200084, DKKL1, SVBP, SMIM14-DT, C18orf32, TCP11L2, GPM6B, IL6ST-DT, MIR153-1, TSC1, ZNF787, ETAA1, ENSG00000224448, MEIOC, MAFF, POP5, COBLL1,
FBN3, ENSG00000229782, ENSG00000229020, DNAJB6, RPUSD3, RPS10P1, CFAP251, VPS26A, C10orf88, GABBR2, MINK1, EHBP1L1, COASY, H2AC7, LRRC40, AL365436.2, MPP2, PTBP1, CHADL, RPL37A-DT, FAM76A, AC002470.1, SMARCA4, EIF1B, NEDD8-MDP1,
BRINP1, RNU6-579P, TMEM170A, AL049874.3, VSIG10L, BBS7-DT, CAPRIN2, THBS3-AS1, ENSG00000206828, BASP1-AS1, AL161668.1, SNORD42B, MZT2A, AHRR, PSMD5, SPACA1, NUDT4, RAMP3, TRPV4, HDAC2, SIGIRR, B4GALNT1, MT-TT, ENSG00000267475, RRP7A,
ZYG11A, SEC31A, MRPL37, LOC122455340, ENSG00000254973, AARS1, GTSE1-DT, MIR31HG, ENSG00000256206, ENSG00000267321, ZNF439, SEC14L2, KLF4, LMO7-AS1, GARNL3, ENSG00000253541, ZNF567, SLC37A1, MMP14, PEX26, ENSG00000240050, DENND1C, AC017083.1, TMCO1, ENSG00000258990,
JARID2, SOX10, AC080188.1, PJVK, UBE2U, AL354813.1, SMARCAD1, PNRC1-DT, CCDC127, ZNF550, COG2, KIAA1549L, RNF31, ENSG00000237514, XRCC2, IRF4, PDXK, RAI1, ANXA6, ANKRD26P3, ENSG00000280132, Y_RNA, S100A13, TESK1, ENSG00000280603,
AL121890.2, HAGH, LINC00489, AC008957.3, ZNF445, RNA5SP394, RNA5SP429, RN7SL692P, ARL2BPP10, CR559946.2, ANKRD37, PRDX5, AC099343.2, ACTG1P16, AL137060.3, ZNF521, WHAMM, INO80C, ACTMAP, ENSG00000249149, RSPH14, KCNC1, LINC00293, MRPS16, AC239800.2,
RGS14, ENSG00000227766, GPI, ENSG00000270593, CHID1, EIF3F, ZNF470, PLBD1, NINL, ADRA2A, MEIS1, CYB5R4, MRPS2, ENSG00000225398, RPL18A, RPAIN, PPIAP93, TRIM55, EFCAB6, CAPN14, DOCK8, IDH2, AC022098.2, GPR160, BUD31,
ENSG00000228242, ETFA, TLX1NB, AC011509.2, KXD1, FHOD1, DSE, CHAC2, ENSG00000268751, CCDC85A, DIS3, SALL4P3, ZFP37, LINC00680, AC022182.1, SNHG11, NOSIP, TMEM203, USP25, AC074050.2, WIPI1, STK3, MMS22L, ENSG00000253553, AL162713.1,
MIR17HG, AL158151.3, TWIST2, SBF2-AS1, THOC6, ENSG00000260688, SCUBE1, DOT1L-AS1, ENSG00000243479, ASZ1, SLC7A8, TMEM14A, RNU7-182P, OR5M6P, PRSS16, MGAT4EP, Z98259.1, ENSG00000275468, EPIST, ENSG00000228144, ARPC1A, MBNL1-AS1, ENSG00000279799, UBE2D1, EI24P6,
ANAPC1, ARHGEF4, FZD4-DT, KIAA1755, ENSG00000233810, H2AZ2, ATP9A, BMP8B, BICC1, AP3S1, ARHGAP28, GPAT4, VSTM2A, AC009086.2, MCM5, NME2, JPT2, GSTZ1, TMEM39B, TXNRD1, IL12A, ORC6, POLR2G, MEIG1, RAB1A,
SH2D2A, SYNRG, PENK, TEKT1, KCNQ1DN, APBA1, NDUFV1-DT, TMEM120A, DCLRE1B, ENSG00000276210, NFRKB, ENTREP1, ENSG00000263212, GALNTL5, ENSG00000237438, DDX54, TIMM29, WIPI2, TOM1L1, DDB1, PARD3B, DYNC1LI2, DAP3, KRT18P24, AL021937.4,
AC008060.2, ATAD2B, ARFGEF3, AC114730.1, ZNF443, ENSG00000279739, LACC1, PRAC2, ENSG00000226121, KLHL17, ENSG00000243256, EML1, RHEBL1, MC1R, TLE6, POLR3C, MRPL42, ENSG00000237352, RAN, LINC01426, WDR35-DT, DAP, LRRC37A17P, CHD8, TRPV3,
ENSG00000258072, SLC26A8, ENSG00000261420, TNFRSF10A, JAKMIP1-DT, HLA-F, AL049541.2, RNF130, ENSG00000175170, TLX2, DOCK6, CISH, HTRA3, TAF4B, PRKCE, BUD13-DT, GNG8, EIF2B1, LINC00635, MIR203B, DMRTB1, RPS3AP41, TAPBPL, MDH2, SS18L1,
GORAB-AS1, UAP1, ENSG00000166984, ENSG00000235058, FXYD1, PPT2-EGFL8, IGSF11, PDLIM3, UBE2G1, CBX2, RNF20, ENSG00000277986, CD63-AS1, MIR4710, SCPEP1, CA7, ENSG00000234699, CTSC, HBA1, SLC61A1, SLC4A2, RNU6-584P, PPM1H, FOXL2NB, CORO7,
SEMA3F, GNPTAB, ZNF577, ZNF335, GTF2A1, MIRLET7D, AL022334.2, ENSG00000272525, SLC48A1, MIR3181, GOT2P7, SUB1, RNU6-529P, CDH13-AS2, HLA-V, LY75-CD302, REEP5, ENSG00000234476, LMBR1, ENSG00000278408, ZNF713, ZNF554, ENSG00000223508, ECH1, CORO1C,
RPS6KC1, CDCA7L, STARD10, LINC02610, SAP18, FOXRED2, PARP16, ENSG00000272146, KPNA2P1, TRAPPC9, CTSD, AC104758.4, TNFSF13B, CACUL1, UBE2Q1, SLC25A28, NOG, RNA5SP258, ZNF609, RN7SL691P, SUN1, LUC7L2, ENSG00000223797, RAC3, TBC1D32,
MBP, TMEM215, DCAF10, CAPZB, TEN1, PGK1, TRIB2, AC113189.1, MACC1-OT1, ZFP28, HOMER3, HK2-DT, NDUFV3, AP001178.1, LAMA5, AP001107.3, TNFRSF8, ENSG00000236617, INVS, ENSG00000255921, GPCPD1, PKP3, SMG7, ENSG00000249976, ENSG00000234575,
MIR760, ENSG00000225640, UBE3A, HLTF, ADAMTSL3, ENSG00000265934, ENSG00000224441, RTN4RL2, RN7SL181P, CYP2A6, PAPSS2, TBX2, USP19, SELENOM, PTPRD, GON4L, ENSG00000231231, RBBP6, GABRD, ENSG00000274798, MIR6753, CD46P1, RNF32-DT, FBH1, LARP7,
LINC00302, NFIL3, POLR2J3-UPK3BL2, ENSG00000254732, ZNF782, BPIFA1, LINC01315, SBF1P1, VRK3, RNU7-57P, MED28-DT, CDC42EP1, AL391834.2, ENSG00000256951, ENSG00000267355, SLC20A1, ZNF213, VTRNA1-3, CYP4V2, H2BC4, PTK7, ETNPPL, BET1, RAPGEF6, NPHP3-ACAD11,
RPS6KA1, AP1G2, NF1P3, CMIP, SMC1B, LIN7B, RDH13, MTHFS, CHCHD2P1, ENSG00000232518, IER3, UBE2O, ENSG00000217331, GALNT9, TSHR, HNRNPH1, RFXANK, STMN1, LINC02449, PSMD3, LINC00879, SMIM19, ENSG00000270330, CCDC78, AC007114.2,
LRRC1, FBXO15, EDN2, CRTAP, ABHD12, LSMEM1, MPHOSPH8, AC139493.2, CPAMD8, NR2C2, NTF4, CELA3A, SYN3, HMX2, AFF3, ARRDC1, GRIN2C, RUNX2, SLC25A21, TBPL2, CAV1, LOC124904411, ENSG00000264589, DNAJA2-DT, PTP4A1,
HCFC1-AS1, AC010273.3, RNU6-895P, ENSG00000267852, MIR4434, PARP3, AL096828.2, YAF2, RPL30, NPTN, XRCC3, PRDX2, ORAI1, DPF3, TLX1, ATP1A3, ENSG00000278868, ALG3P1, HS3ST6, RALGAPA1, APTR, WARS1, ENSG00000267552, POU5F1, TBC1D31,
ENSG00000226352, AC138207.4, ADD1, AGAP2, ENSG00000250644, MSTO1, ENSG00000118976, AC011824.1, MAPKBP1, PFKFB3-AS1, RAB14, DHX57, ENSG00000253688, MIR635, EGR3, ELOCP31, FHAD1, AKAP12, RN7SL405P, NOM1, MTF1
